GO term: negative regulation of protection from non-homologous end joining at telomere
Species: Sus scrofa
Database: Gene Ontology annotations
Description: Any process that stops, prevents or reduces the frequency, rate or extent of protection from non-homologous end joining at telomere.
Identifier: GO:1905765
Synonyms: down regulation of protection from NHEJ-mediated telomere fusion; down regulation of protection from non-homologous end joining at telomere; down-regulation of protection from NHEJ-mediated telomere fusion; down-regulation of protection from non-homologous end joining at telomere; downregulation of protection from NHEJ-mediated telomere fusion; downregulation of protection from non-homologous end joining at telomere
Parent terms: is a negative regulation of telomere capping; is a negative regulation of telomere maintenance in response to DNA damage; is a regulation of protection from non-homologous end joining at telomere
Regulates: negatively regulates protection from non-homologous end joining at telomere
Aspect: biological process
Evidence codes: IEA electronic annotation

Genes annotated directly (3):
- ERCC1 (ERCC excision repair 1, endonuclease non-catalytic subunit): involved in, IEA
- ERCC4 (ERCC excision repair 4, endonuclease catalytic subunit): involved in, IEA
- XRCC1 (X-ray repair cross complementing 1): involved in, IEA
